Organism: Mus musculus
Source: miEAA, miRTarBase mature

microRNAs (4):
- mmu-miR-182-5p
- mmu-miR-129-5p
- mmu-miR-31-5p
- mmu-miR-96-5p

microRNA set: Ikzf1
